salivary gland primordium epithelium
Mus musculus, Alliance of Genome Resources curated wild-type expression

Identifier: EMAPA:38222
Parent terms: part of salivary gland primordium
Child terms with annotated genes: sublingual gland primordium epithelium (6); submandibular gland primordium epithelium (80)
Aspect: anatomical structure

Genes expressed here (2):
- Cdh1 (cadherin 1): (TS20, immunohistochemistry) PMID:26628486; (TS21, immunohistochemistry) PMID:26628486; 1 more
- Krt7 (keratin 7): (TS22, immunohistochemistry) PMID:26628486

Further genes annotated to more specific terms (80):
Acta2, Aifm1, Alcam, Ano1, Aqp11, Atp1a1, Axin2, Cdk11b, Ceacam1, Chrm1, Col4a1, Col4a2, Ctnnb1, Cxadr, Cxcr4, Dsp, Eaf2, Ebag9, Edar, Egfr, Eif2b1, Epcam, Epha1, Epha2, Epha8,
Erbb2, Erbb3, Esrp2, Fgfbp1, Foxi3, Fyttd1, Gask1b, Grb7, Gys1, Hbegf, Hmga2, Homer1, Homer2, Homer3, Hspg2, Itga6, Kit, Krt14, Krt17, Krt5, Krt8, Lama1, Lama5, Lamb1, Lamc1,
Mdk, Met, Mia, Mki67, Mmp2, Msx2, Net1, Nid1, Nutf2, P4hb, Pax9, Pdgfa, Pdgfb, Pdgfc, Pdgfra, Pitrm1, Pitx1, Prol1, Ptn, Pygb, Rab6a, Rarg, Sox10, Sox9, Tgfbr1,
Tgfbr2, Tgm2, Tjp1, Tnfrsf19, Trim37
